Set: PMC2949900__F4
Species: Homo sapiens
Database: Harmonizome dataset PFOCR Pathway Figure Associations 2023
Description: Cell Cycle Pathway: Differentially expressed genes involved in the cell cycle are shown in pink (Pathway Figure Optical Character Recognition, )
Study: PMC2949900
Link: https://pfocr.wikipathways.org/figures/PMC2949900__F4.html
Set type: pathway

Genes (11):
SKP2, RAD21, BUB3, E2F1, SMAD2, CDK1, PCNA, MALL, SMAD3, SMAD4, CDK2
